Organism: Homo sapiens
Source: Enrichr library GeDiPNet 2023
Set type: genes associated with a disease
Resource: http://gedipnet.bicnirrh.res.in/

Genes (63):
- BMS1 (BMS1 ribosome biogenesis factor)
- BRCA1 (BRCA1 DNA repair associated)
- BRCA2 (BRCA2 DNA repair associated)
- BRIP1 (BRCA1 interacting DNA helicase 1)
- CCL2 (C-C motif chemokine ligand 2)
- CFL1 (cofilin 1)
- CHKA (choline kinase alpha)
- CHRNA7 (cholinergic receptor nicotinic alpha 7 subunit)
- CREBBP (CREB binding lysine acetyltransferase)
- DLL4 (delta like canonical Notch ligand 4)
- ERCC4 (ERCC excision repair 4, endonuclease catalytic subunit)
- FANCA (FA complementation group A)
- FANCB (FA complementation group B)
- FANCC (FA complementation group C)
- FANCD2 (FA complementation group D2)
- FANCE (FA complementation group E)
- FANCF (FA complementation group F)
- FANCG (FA complementation group G)
- FANCI (FA complementation group I)
- FANCL (FA complementation group L)
- FANCM (FA complementation group M)
- FGFR2 (fibroblast growth factor receptor 2)
- FLI1 (Fli-1 proto-oncogene, ETS transcription factor)
- FUZ (fuzzy planar cell polarity protein)
- GDF3 (growth differentiation factor 3)
- GDF6 (growth differentiation factor 6)
- GFAP (glial fibrillary acidic protein)
- HAAO (3-hydroxyanthranilate 3,4-dioxygenase)
- KIF22 (kinesin family member 22)
- LMX1B (LIM homeobox transcription factor 1 beta)
- MAD2L2 (mitotic arrest deficient 2 like 2)
- MEOX1 (mesenchyme homeobox 1)
- MTHFD1 (methylenetetrahydrofolate dehydrogenase, cyclohydrolase and formyltetrahydrofolate synthetase 1)
- MTHFR (methylenetetrahydrofolate reductase)
- MTR (5-methyltetrahydrofolate-homocysteine methyltransferase)
- MTRR (5-methyltetrahydrofolate-homocysteine methyltransferase reductase)
- PALB2 (partner and localizer of BRCA2)
- PAX3 (paired box 3)
- PCMT1 (protein-L-isoaspartate (D-aspartate) O-methyltransferase)
- PCYT1A (phosphate cytidylyltransferase 1A, choline)
- PDGFRA (platelet derived growth factor receptor alpha)
- PHGDH (phosphoglycerate dehydrogenase)
- PON1 (paraoxonase 1)
- PORCN (porcupine O-acyltransferase)
- PSAT1 (phosphoserine aminotransferase 1)
- PTCH1 (patched 1)
- PTCH2 (patched 2)
- RAD51 (RAD51 recombinase)
- RAD51C (RAD51 paralog C)
- RBM8A (RNA binding motif protein 8A)
- RFWD3 (ring finger and WD repeat domain 3)
- RMRP (RNA component of mitochondrial RNA processing endoribonuclease)
- SLC25A1 (solute carrier family 25 member 1)
- SLC25A19 (solute carrier family 25 member 19)
- SLX4 (SLX4 structure-specific endonuclease subunit)
- SUFU (SUFU negative regulator of hedgehog signaling)
- TBXT (T-box transcription factor T)
- TRIM36 (tripartite motif containing 36)
- TXN2 (thioredoxin 2)
- UBE2T (ubiquitin conjugating enzyme E2 T)
- VANGL1 (VANGL planar cell polarity protein 1)
- VANGL2 (VANGL planar cell polarity protein 2)
- XRCC2 (X-ray repair cross complementing 2)

Gene set: Spina Bifida
